negative regulation of apoptotic process
Xenopus tropicalis, Gene Ontology annotations

Any process that stops, prevents, or reduces the frequency, rate or extent of cell death by apoptotic process.

Identifier: GO:0043066
Synonyms: anti-apoptosis; down regulation of apoptosis; down-regulation of apoptosis; downregulation of apoptosis
Parent terms: is a regulation of apoptotic process; is a negative regulation of programmed cell death
Regulates: negatively regulates apoptotic process
Child terms with annotated genes: negative regulation of neuron apoptotic process (15); negative regulation of execution phase of apoptosis (1); negative regulation of epithelial cell apoptotic process (1); negative regulation of leukocyte apoptotic process (2); negative regulation of anoikis (1); negative regulation of apoptotic signaling pathway (26)
Aspect: biological process
Evidence codes: IBA biological aspect of ancestor; IEA electronic annotation; ISS sequence or structural similarity

Genes annotated directly (4):
- xiap (X-linked inhibitor of apoptosis): acts upstream of or within, ISS; IEA
- birc5 (baculoviral IAP repeat containing 5): acts upstream of or within, ISS | involved in, IBA
- tfap2b (transcription factor AP-2 beta): acts upstream of negative effect, ISS | acts upstream of or within, ISS | involved in, IBA
- birc5l (baculoviral IAP repeat-containing 5 like): acts upstream of or within, ISS | involved in, IBA

Genes annotated directly: acts upstream of or within, IEA | involved in, IBA (10):
hgf, pim3, birc2, mdm4, pim1, erbb4, axl, birc6, mdm2, api5

Genes annotated directly: acts upstream of or within, IEA (21):
- angpt1 (angiopoietin 1)
- chd8 (chromodomain helicase DNA binding protein 8)
- ciapin1 (cytokine induced apoptosis inhibitor 1)
- cln3 (ceroid-lipofuscinosis, neuronal 3)
- faim (Fas apoptotic inhibitory molecule)
- gclc (glutamate-cysteine ligase, catalytic subunit)
- hax1 (HCLS1 associated protein X-1)
- ier3 (immediate early response 3)
- kif14 (kinesin family member 14)
- kif14l (kinesin family member 14 like)
- lamtor5 (late endosomal/lysosomal adaptor, MAPK and MTOR activator 5)
- mapk7 (mitogen-activated protein kinase 7)
- mtdh (metadherin)
- naip (NLR family apoptosis inhibitory protein)
- naip.2 (NLR family apoptosis inhibitory protein gene 2)
- naip.3 (NLR family apoptosis inhibitory protein gene 3)
- pdpk1 (3-phosphoinositide dependent protein kinase 1)
- phip (pleckstrin homology domain interacting protein)
- ptk2b (protein tyrosine kinase 2 beta)
- tmbim6 (transmembrane BAX inhibitor motif containing 6)
- xbp1 (X-box binding protein 1)

Genes annotated directly: acts upstream of or within, ISS (5):
- cops5 (COP9 signalosome subunit 5)
- glo1 (glyoxalase 1)
- foxo1 (forkhead box O1)
- tent5b (terminal nucleotidyltransferase 5B)
- hes4 (hes family bHLH transcription factor 4)

Genes annotated directly: involved in, IBA (44):
- hspb1 (heat shock protein family B (small) member 1)
- LOC101733194 (uncharacterized LOC101733194)
- ankib1 (ankyrin repeat and IBR domain containing 1)
- fkbp8 (FKBP prolyl isomerase 8)
- tp63 (tumor protein p63)
- LOC100490339 (uncharacterized LOC100490339)
- sh3rf3 (SH3 domain containing ring finger 3)
- bcl2l2 (BCL2-like 2)
- LOC100492768 (peptidyl-prolyl cis-trans isomerase FKBP8)
- hypk (huntingtin interacting protein K)
- hspb6 (heat shock protein family B (small) member 6)
- cryab (crystallin alpha B)
- birc7 (baculoviral IAP repeat containing 7)
- bak1 (BCL2 antagonist/killer 1)
- tnfrsf10b (tumor necrosis factor receptor superfamily member 10b)
- dstyk (dual serine/threonine and tyrosine protein kinase)
- arhgap10 (Rho GTPase activating protein 10)
- igf1 (insulin like growth factor 1)
- sh3rf1 (SH3 domain containing ring finger 1)
- egfr (epidermal growth factor receptor)
- mien1 (migration and invasion enhancer 1)
- hspb2 (heat shock protein family B (small) member 2)
- cryaa (crystallin alpha A)
- bcl2 (B-cell CLL/lymphoma 2)
- naa35 (N(alpha)-acetyltransferase 35, NatC auxiliary subunit)
- erbb3 (erb-b2 receptor tyrosine kinase 3)
- casp3 (caspase 3, gene 1)
- tfap2a (transcription factor AP-2 alpha)
- sh3rf2 (SH3 domain containing ring finger 2)
- bcl2l1 (BCL2 like 1)
- bax (BCL2-associated X protein)
- bok (BCL2 family apoptosis regulator BOK)
- wt1 (WT1 transcription factor)
- arel1 (apoptosis resistant E3 ubiquitin protein ligase 1)
- fas (Fas cell surface death receptor)
- mcl1 (MCL1, BCL2 family apoptosis regulator)
- LOC100492519 (uncharacterized LOC100492519)
- erbb2 (erb-b2 receptor tyrosine kinase 2)
- ptma (prothymosin alpha)
- sphk1 (sphingosine kinase 1)
- ube2z (ubiquitin conjugating enzyme E2Z)
- gas6 (growth arrest specific 6)
- tsc22d1 (TSC22 domain family member 1)
- capn3 (calpain 3)

Shown not to apply (2):
- birc5 : acts upstream of or within, ISS
- birc5l : acts upstream of or within, ISS

Further genes annotated to more specific terms (41):
- nme5 (NME/NM23 family member 5)
- agap2 (ArfGAP with GTPase domain, ankyrin repeat and PH domain 2)
- vstm2l (V-set and transmembrane domain containing 2 like)
- lgals3 (lectin, galactoside-binding, soluble, 3)
- crlf1 (cytokine receptor-like factor 1)
- bdnf (brain-derived neurotrophic factor)
- slc35f6 (solute carrier family 35 member F6)
- triap1 (TP53 regulated inhibitor of apoptosis 1)
- eya3 (EYA transcriptional coactivator and phosphatase 3)
- clcf1 (cardiotrophin like cytokine factor 1)
- hyou1 (hypoxia up-regulated 1)
- aurkb (aurora kinase B)
- eya4 (EYA transcriptional coactivator and phosphatase 4)
- tmbim1 (transmembrane BAX inhibitor motif containing 1)
- ngf (nerve growth factor)
- rffl (ring finger and FYVE-like domain containing E3 ubiquitin protein ligase)
- src (SRC proto-oncogene, non-receptor tyrosine kinase)
- grina (glutamate ionotropic receptor NMDA type subunit associated protein 1)
- retreg1 (reticulophagy regulator 1)
- mpv17l (MPV17 mitochondrial membrane protein-like)
- LOC100496148 (galectin-4)
- ptrh2 (peptidyl-tRNA hydrolase 2)
- dffa (DNA fragmentation factor, 45kDa, alpha polypeptide)
- rnf34 (ring finger protein 34, E3 ubiquitin protein ligase)
- ddias (DNA damage induced apoptosis suppressor)
- faim2 (Fas apoptotic inhibitory molecule 2)
- eya2 (EYA transcriptional coactivator and phosphatase 2)
- ntf4 (neurotrophin 4)
- foxb1 (forkhead box B1)
- wfs1 (Wolfram syndrome 1 (wolframin))
- LOC116406955 (galectin-3-like)
- eya1 (EYA transcriptional coactivator and phosphatase 1)
- herpud1 (homocysteine inducible ER protein with ubiquitin like domain 1)
- uri1 (URI1 prefoldin-like chaperone)
- LOC100485206 (volume-regulated anion channel subunit LRRC8C)
- ppip5k1 (diphosphoinositol pentakisphosphate kinase 1)
- cntf (ciliary neurotrophic factor)
- syvn1 (synoviolin 1)
- ndnf (neuron-derived neurotrophic factor)
- tsc22d3 (TSC22 domain family member 3)
- bcl2l12 (BCL2-like 12 (proline rich))
